Organism: Homo sapiens
Source: miEAA, miRTarBase mature

microRNAs (8):
hsa-let-7b-5p, hsa-let-7i-5p, hsa-miR-148b-3p, hsa-miR-18a-3p, hsa-miR-19b-3p, hsa-miR-221-3p, hsa-miR-26b-5p, hsa-miR-455-3p

microRNA set: ADGRL2
